Relations of Homo sapiens PCDHB4 in MSigDB transcription factor motif sets, through Pathway Commons

PCDHB4 has its expression controlled by CEBPA; TFCP2.